# TLX2 human tf ARCHS4 coexpression

Organism: Homo sapiens
Source: Enrichr library ARCHS4 TFs Coexp
Set type: genes whose expression correlates most with the named gene across public RNA-seq samples
Resource: http://amp.pharm.mssm.edu/archs4

Genes (298):
HOXD3, EIF3B, SMG5, HOXD13, LMNB2, CERS2, H4C4, CLVS2, HPDL, GAL, POLE, DBH, GTF3C1, MCM2, KCNG1, PGAM5, ATOH8, WDR74, TBC1D16, GFRA2, ADAM22, LHFPL4, FLAD1, TBX20, HNRNPU,
DHFR, POLR3D, RET, XPO5, LZTS1, KIFC1, SMG8, NTRK1, UBTF, RUMY4, CHAT, HMX1, PTBP1, UBE2Q1, CHGA, CCT7, GPRIN1, CLTC, PES1, XKR7, UTP18, PRCD, ADGRL2, KNTC1, WDR45B,
DHX8, THBS3, EML5, SPINDOC, H3C13, ASS1, ZNF664, SLC10A4, H2AC21, UBE2O, RP3-403A15.5, H2BC13, PRKDC, ALYREF, H3C1, ORC1, EFTUD2, CTNNB1, SHC1, HDGF, H2AC19, COPA, PCBP4, FAM222A, PRRT4,
DHX9, PYGO2, DBN1, NT5DC2, PLCG1, RRP1B, COA7, UBQLN4, THSD7B, SKP2, DDX1, VGF, HAND1, URB2, B4GALNT4, YBX1, IGSF3, KIF21A, EXOC7, CHRNA3, MAZ, CHRNB2, H4C11, CRACD, CNTFR,
SMARCD1, POGK, FNDC5, UNC5B, SMARCA4, SRSF2, PIP5K1A, UNC5C, TMEM237, NTN3, PSMD4, KPNB1, DUS1L, C14orf132, CBX8, LAYN, CEP131, SENP3, SORCS1, EYA2, USP5, XPO7, IGFBPL1, FBXO8, CBX1,
LDB1, GTF2I, CRHR1, TWIST1, H3C15, MTMR4, MTA2, AL589743.1, PRDM8, CHD3, ARHGAP36, NPLOC4, SACK1A, H2BC18, TMPRSS15, TNFRSF10B, ATXN7L3, RAC3, FDXR, TBCD, CBX2, PKIB, MTCL3, ADAR, INSRR,
IQGAP3, SETDB1, SMARCD2, DUXAP8, STIP1, KDM1A, NUP85, STRA6, MCRIP1, POP1, ILF3, IGF2BP1, HOXD8, SRSF1, SAMD11, RIMS3, TP53I3, H2AC20, LGR5, CCT3, SLC6A2, CCKAR, EIF4A3, TPBGL, VPS72,
PDCD11, FSCN1, LTAP1, LRPPRC, ANTXR1, PYCR1, NME2, RGS5, GCN1, TNPO1, VIP, HAND2, MANEAL, RP11-496I2.5, TCF3, MYCN, NUP205, MARCHF11, NRBP1, AVPR1A, HGS, TMEM132A, ACLY, CDH24, UCK2,
RPTOR, SSTR2, UBFD1, LOC102724560, KIF26A, PODXL2, IPO9, NELL2, PHOX2B, TBX2, DQX1, VARS1, ANP32A, TBKBP1, DDB1, ATP1A1, LRATD1, E2F1, MCC, MAB21L1, HEATR1, PRCC, NDC1, TUB, CLPB,
SSRP1, APH1A, SFPQ, SRSF9, PLEKHG4, B4GALT2, INCENP, KCNB2, DOK4, RCOR2, PANK3, H4C14, SLIT3, LMNB1, NME1, MTOR, PRSS12, CEP44, UBE2S, H4C13, MARCKSL1, DDX42, ILF2, SSBP3, ELAVL4,
SLC4A2, FOXK2, KLHL13, PIRT, DHX37, RBM8A, UBAP2L, BOP1, GPS1, PIK3R3, ENSA, GRK3, HDAC5, CCDC137, POLR1A, FAM171A2, SHD, DUXAP9, PHB2, PHOX2A, SLC6A15, SPTBN2, NMT1, DYNC1H1, STAC,
CCAR2, PSMD3, DCAF7, PRPH, ALK, PHB1, H3C14, CHD4, ZNF354B, TOMM20, SYN2, RFX5, H3C4, SNRNP200, KREMEN1, TP53BP2, BARX1, FTSJ3, PPEF2, TMPO, SMAD6, NOP9, FAM163A
